# cell-cell adhesion

Organism: Gallus gallus
Source: Gene Ontology annotations
Aspect: biological process
Evidence codes: IBA biological aspect of ancestor; IDA direct assay; IEA electronic annotation; IMP mutant phenotype; ISS sequence or structural similarity

The attachment of one cell to another cell via adhesion molecules.

Genes annotated directly (7):
- CTNNA2 (catenin alpha 2): involved in, IDA PMID:1638632; IBA
- TENM2 (teneurin transmembrane protein 2): involved in, IDA PMID:12361962
- FLRT3 (fibronectin leucine rich transmembrane protein 3): involved in, ISS; IEA
- CDH11 (cadherin 11): involved in, IMP PMID:17562872; IEA
- CDH2 (cadherin 2): involved in, IMP (occurs in somite) PMID:3553211; IEA; ISS
- MPZ (myelin protein zero): involved in, IBA; IEA; ISS
- THY1 (Thy-1 cell surface antigen): involved in, ISS

Genes annotated directly: involved in, IBA (68):
A0A1L1RJB9, A0A8V0XTP1, A0A8V0YKL7, A0A8V0Z5U7, A0A8V0ZI40, A0A8V0ZTF3, A0A8V0ZUE7, BOC, CDH23, CELSR3, CNTN1, CNTN2, CTNNA1, CTNNB1, DCHS1, DLG2, DLG3, DSC1, DSCAML1, DSG4, EPCAM, HSPG2, ICOS, IGDCC3, IGDCC4,
IGSF11, IGSF5, IGSF9B, ITGA1, ITGA11, ITGA2, ITGA2B, ITGA3, ITGA4, ITGA6, ITGA7, ITGA8, ITGA9, ITGAD, ITGAV, ITGB1, ITGB4, ITGB5, ITGB6, ITGBL1, KIRREL1, KIRREL3, LIMS1, LIMS2, LOC107049666,
LPP, LRRC7, NEO1, NRCAM, OPCML, PCDH8, PERPA, PERPB, PRTG, Q90610, ROBO3, TJP1, TJP2, TJP3, TLN1, TLN2, TMEM47, VSIG10

Genes annotated directly: involved in, IEA (45):
- A0A8V0YWU8
- CD47 (CD47 molecule)
- CDH1 (cadherin 1)
- CDH10 (cadherin 10)
- CDH12 (cadherin 12)
- CDH13 (cadherin 13)
- CDH15 (cadherin 15)
- CDH17 (cadherin 17)
- CDH18 (cadherin 18)
- CDH19 (cadherin 19)
- CDH20 (cadherin 20, type 2)
- CDH22 (cadherin 22)
- CDH3 (cadherin 3)
- CDH4 (cadherin 4)
- CDH5 (cadherin 5)
- CDH6 (cadherin 6)
- CDH7 (cadherin 7)
- CDH8 (cadherin 8)
- CDH9 (cadherin 9)
- CDHR1 (cadherin related family member 1)
- CDHR2 (cadherin related family member 2)
- CDHR5 (cadherin related family member 5)
- CLDN19 (claudin 19)
- CSTA (cystatin A)
- CYFIP2 (cytoplasmic FMR1 interacting protein 2)
- EGFR (epidermal growth factor receptor)
- ESAM (endothelial cell adhesion molecule)
- FAT2 (FAT atypical cadherin 2)
- FAT3 (FAT atypical cadherin 3)
- FAT4 (FAT atypical cadherin 4)
- FGFRL1 (fibroblast growth factor receptor-like 1)
- IGSF9 (immunoglobulin superfamily member 9)
- JAM2 (junctional adhesion molecule 2)
- LGALS2 (galectin 2)
- LOC414835 (cHz-cadherin)
- MMP24 (matrix metallopeptidase 24)
- NINJ1 (ninjurin 1)
- NINJ2 (ninjurin 2)
- PKP4 (plakophilin 4)
- PPP1CA (protein phosphatase 1 catalytic subunit alpha)
- PRICKLE1 (prickle planar cell polarity protein 1)
- TMIGD1 (transmembrane and immunoglobulin domain containing 1)
- UNC5D (unc-5 netrin receptor D)
- VCAM1 (vascular cell adhesion molecule 1)
- VMP1 (vacuole membrane protein 1)

Genes annotated directly: involved in, IEA; IBA (8):
- A0A8V0X3V8
- ARVCF (armadillo repeat gene deleted in velocardiofacial syndrome)
- CDHR3 (cadherin related family member 3)
- CTNND1 (catenin delta 1)
- PKP1 (plakophilin 1)
- PKP2 (plakophilin 2)
- PKP3 (plakophilin 3)
- VEZT (vezatin, adherens junctions transmembrane protein)

Genes annotated directly: involved in, IBA; IEA (13):
CTNNA3 DSP SRPX2 CD34 JUP DLG1 ADGRL3 PECAM1 FBLIM1 JAM3 SCRIB CD93 DSG2

Further genes annotated to more specific terms (179):
A0A8V0X690, A0A8V0Y376, A0A8V0Y3R5, A0A8V0Y4J3, A0A8V0Y4Q0, A0A8V0Y8G2, A0A8V0Y8Q6, A0A8V0Y912, A0A8V0Y963, A0A8V0Y969, A0A8V0Y9A2, A0A8V0Y9G2, A0A8V0Y9I1, A0A8V0Y9J7, A0A8V0Y9Q6, A0A8V0Y9R8, A0A8V0Y9Z0, A0A8V0YA27, A0A8V0YA68, A0A8V0YBQ5, A0A8V0YBZ8, A0A8V0YC21, A0A8V0YEJ4, A0A8V0YGJ0, A0A8V0YH40,
A0A8V0YHQ9, A0A8V0YHX4, A0A8V0YMH8, A0A8V1AE21, ADAM9, ADD2, AFDN, AGRN, ALCAM, AMIGO2, AMIGO3, APOA4, ASTN1, ASTN2, ATP2C1, ATRN, ATVR1, AXL, BLOC1S4, BMP7, BSG, BVES, CADM1, CADM2, CADM3,
CADNL, CBLN1, CCDC141, CCN3, CD2, CD200, CD200L, CD99, CELSR2, CLDN2, CLSTN1, CLSTN2, CLSTN3, CNTN4, CNTN6, CRB1, CRB2, CRTAM, DLL1, DSCAM, EFNA5, ELFN1, ELFN2, ENTPD1, EZR,
FAT1, FER, FERMT3, FGA, FGB, FGG, FGL1B, GATA5, GCNT1, GLDN, GPC4, GRID2, HMCN1, IL1RAP, ITGB2, ITGB3, KIFC2, KIT, L1CAM, LAMB1, LOC100857714, LOC100859022, LOC101750739, LOC107049090, LOC107050560,
LOC107054133, LOC112533425, LOC121106448, LOC121106708, LOC121106719, LOC396098, LOC421195, LOC430496, LOC768760, LOC770026, LRFN5, LRRC4C, LSAMP, MADCAM1, MDGA1, MEGF10, MEGF11, MEGF6, MIP, MSN, NCAM1, NECTIN1, NECTIN3, NEXN, NFASC,
NPTN, NT5E, NTM, NTNG1, P2RY12, PALLD, PARVA, PCDH1, PCDH10, PCDH11X, PCDH12, PCDH15, PCDH17, PCDH18, PCDH19, PCDH20, PCDH7, PCDH9, PCDHGC5, PEAR1, PLEKHA7, PLXNB2, PODXL2, POPDC2, POSTN,
PTK7, PTPRD, PTPRS, PTPRT, RAP2B, RET, ROBO1, ROBO4, SCARF1, SCARF2, SDK1, SDK2, SELE, SELP, SEMA4D, SLAMF1, SLC6A4, SLITRK1, SLITRK5, SPARCL1, SYK, TENM1, TGFB2, TGFBI, TNIP1,
TSTD1, TUBB1, VCL, XG

Identifier: GO:0098609
Parent terms: is a cell adhesion
Child terms with annotated genes: endocardial cushion fusion (3); homophilic cell-cell adhesion (125); heterophilic cell-cell adhesion (28); neuron cell-cell adhesion (7); leukocyte cell-cell adhesion (22); calcium-independent cell-cell adhesion (2); calcium-dependent cell-cell adhesion (24); neuronal-glial interaction involved in cerebral cortex radial glia guided migration (1); cell-cell adhesion mediated by integrin (6); homotypic cell-cell adhesion (27); heterotypic cell-cell adhesion (26); cell-cell adhesion mediated by cadherin (32); epithelial cell-cell adhesion (9); synaptic membrane adhesion (25)
